Organism: Homo sapiens
Source: Gene Ontology annotations
Aspect: biological process
Evidence codes: IEA electronic annotation

Genes annotated directly (1):
- TRPA1 (transient receptor potential cation channel subfamily A member 1): involved in, IEA

GO term: ureteric peristalsis
A wavelike sequence of involuntary muscular contraction and relaxation that passes along the ureter, impelling the contents onwards. The ureter is one of a pair of thick-walled tubes that transports urine from the kidney pelvis to the urinary bladder.
Identifier: GO:0072105
Parent terms: is a ureter smooth muscle contraction; is a peristalsis
